HSPD1 (Homo sapiens): relations recorded in curated interaction databases (part 2 of 2)

HSPD1 interacts with MRPL38 (IntAct/BioGRID) [PMID 29568061]; MRPL39 (IntAct/BioGRID) [PMID 29568061]; MRPL4 (IntAct/BioGRID) [PMID 26186194, 28514442, 29568061, 33961781]; MRPL41 (IntAct/BioGRID) [PMID 29568061]; MRPL42 (IntAct/BioGRID) [PMID 29568061]; MRPL43 (IntAct/BioGRID) [PMID 29568061]; MRPL44 (IntAct/BioGRID) [PMID 29568061]; MRPL45 (IntAct/BioGRID) [PMID 29568061]; MRPL46 (IntAct/BioGRID) [PMID 29568061]; MRPL47 (IntAct/BioGRID) [PMID 29568061, 30021884]; MRPL48 (IntAct/BioGRID) [PMID 29568061]; MRPL50 (IntAct/BioGRID) [PMID 29568061]; MRPL53 (IntAct/BioGRID) [PMID 29568061]; MRPL58 (IntAct/BioGRID) [PMID 20186120]; MRPL9 (IntAct/BioGRID) [PMID 29568061]; MRPS10 (IntAct/BioGRID) [PMID 29568061]; MRPS11 (IntAct/BioGRID) [PMID 29568061]; MRPS14 (IntAct/BioGRID) [PMID 29568061]; MRPS15 (IntAct/BioGRID) [PMID 29568061]; MRPS16 (IntAct/BioGRID) [PMID 29568061]; MRPS17 (IntAct/BioGRID) [PMID 29568061]; MRPS18B (IntAct/BioGRID) [PMID 29568061]; MRPS18C (IntAct/BioGRID) [PMID 29568061]; MRPS2 (IntAct/BioGRID) [PMID 29568061]; MRPS21 (IntAct/BioGRID) [PMID 29568061].
HSPD1 interacts with MRPS22 (IntAct/BioGRID) [PMID 29568061]; MRPS23 (IntAct/BioGRID) [PMID 29568061]; MRPS24 (IntAct/BioGRID) [PMID 29568061, 33961781]; MRPS25 (IntAct/BioGRID) [PMID 29568061]; MRPS26 (IntAct/BioGRID) [PMID 29568061]; MRPS27 (IntAct/BioGRID) [PMID 29568061]; MRPS28 (IntAct/BioGRID) [PMID 29568061]; MRPS30 (IntAct/BioGRID) [PMID 28514442, 29568061]; MRPS31 (IntAct/BioGRID) [PMID 29568061]; MRPS33 (IntAct/BioGRID) [PMID 29568061]; MRPS34 (IntAct/BioGRID) [PMID 29568061]; MRPS35 (IntAct/BioGRID) [PMID 29568061]; MRPS5 (IntAct/BioGRID) [PMID 29568061]; MRPS6 (IntAct/BioGRID) [PMID 29568061]; MRPS7 (IntAct/BioGRID) [PMID 29568061]; MRPS9 (IntAct/BioGRID) [PMID 29568061]; MRRF (BioGRID) [PMID 32877691]; MT-CO1 (IntAct) [PMID 20627101]; MTARC1 (IntAct/BioGRID) [PMID 30021884]; MTCH2 (BioGRID) [PMID 27684187]; MTERF3 (IntAct/BioGRID) [PMID 28892042, 29568061, 32877691]; MTERF4 (IntAct) [PMID 28892042]; MTG1 (IntAct/BioGRID) [PMID 28514442, 32877691, 33961781]; MTG2 (IntAct/BioGRID) [PMID 28514442, 28892042, 32877691, 33961781]; MTHFD1L (IntAct/BioGRID) [PMID 29568061].
HSPD1 interacts with MTHFD2 (IntAct/BioGRID) [PMID 29568061]; MTIF2 (IntAct/BioGRID) [PMID 29568061, 32877691]; MTM1 (BioGRID) [PMID 28675297]; MTMR6 (BioGRID) [PMID 28675297]; MTMR7 (BioGRID) [PMID 28675297]; MTMR8 (BioGRID) [PMID 28675297]; MTNAP1 (IntAct/BioGRID) [PMID 29568061]; MYC (IntAct/BioGRID) [PMID 17314511, 29467282, 35013218, 36424410]; MYCN (BioGRID) [PMID 35013218]; MYG1 (BioGRID) [PMID 22863883]; MYH9 (BioGRID) [PMID 35271311, 35831314]; MYL12A (IntAct) [PMID 15047060]; MYL6 (IntAct) [PMID 15047060]; NAA40 (BioGRID) [PMID 33916271]; NAGK (BioGRID) [PMID 22863883]; NAPA (IntAct) [PMID 28877994]; NAPG (IntAct) [PMID 28877994]; NARS2 (IntAct/BioGRID) [PMID 28514442, 29568061, 33961781]; NCAPD2 (BioGRID) [PMID 22939629]; NCBP1 (IntAct) [PMID 32960270]; NCL (IntAct/BioGRID) [PMID 15047060, 35831314]; NDN (BioGRID) [PMID 32529326]; NDUFA10 (IntAct/BioGRID) [PMID 29568061]; NDUFA12 (IntAct/BioGRID) [PMID 29568061]; NDUFA13 (IntAct/BioGRID) [PMID 29568061].
HSPD1 interacts with NDUFA2 (IntAct/BioGRID) [PMID 29568061]; NDUFA5 (IntAct/BioGRID) [PMID 29568061]; NDUFA6 (IntAct/BioGRID) [PMID 29568061]; NDUFA7 (IntAct/BioGRID) [PMID 29568061]; NDUFA8 (IntAct/BioGRID) [PMID 29568061]; NDUFA9 (IntAct/BioGRID) [PMID 29568061, 33961781]; NDUFAB1 (IntAct) [PMID 28892042]; NDUFAF1 (IntAct/BioGRID) [PMID 29568061]; NDUFAF2 (IntAct/BioGRID) [PMID 29568061]; NDUFAF3 (IntAct/BioGRID) [PMID 29568061]; NDUFAF4 (IntAct/BioGRID) [PMID 29568061]; NDUFAF5 (IntAct/BioGRID) [PMID 29568061]; NDUFAF7 (IntAct/BioGRID) [PMID 29568061]; NDUFS1 (IntAct/BioGRID) [PMID 29568061]; NDUFS2 (IntAct/BioGRID) [PMID 29568061, 33961781]; NDUFS3 (IntAct/BioGRID) [PMID 29568061]; NDUFS4 (IntAct/BioGRID) [PMID 29568061]; NDUFS5 (IntAct/BioGRID) [PMID 29568061]; NDUFS6 (IntAct/BioGRID) [PMID 29568061]; NDUFS7 (IntAct/BioGRID) [PMID 28514442, 29568061, 33961781]; NDUFS8 (IntAct/BioGRID) [PMID 29568061]; NDUFV1 (IntAct/BioGRID) [PMID 29568061]; NDUFV2 (IntAct/BioGRID) [PMID 29568061]; NEDD8 (IntAct/BioGRID) [PMID 21145461]; NEFH (IntAct) [PMID 32814053].
HSPD1 interacts with NEFM (IntAct/BioGRID) [PMID 30021884]; NEU4 (IntAct/BioGRID) [PMID 28514442, 33961781]; NFKB1 (IntAct) [PMID 25609649]; NFS1 (IntAct/BioGRID) [PMID 29568061]; NFX1 (BioGRID) [PMID 31059266]; NHERF1 (BioGRID) [PMID 35831314]; NIPSNAP1 (IntAct/BioGRID) [PMID 26496610, 29568061]; NIPSNAP2 (IntAct/BioGRID/HPRD) [PMID 16212417, 26496610, 29568061, 33961781]; NIPSNAP3A (IntAct/BioGRID) [PMID 28514442, 33961781]; NIPSNAP3B (BioGRID) [PMID 33961781]; NKIRAS1 (IntAct/BioGRID) [PMID 30021884]; NLRP3 (IntAct/BioGRID) [PMID 30021884]; NME1 (IntAct/BioGRID) [PMID 31980649]; NME2 (BioGRID) [PMID 31980649]; NME4 (IntAct/BioGRID) [PMID 29568061]; NME6 (BioGRID) [PMID 33961781]; NMRAL1 (BioGRID) [PMID 31796584]; NNT (IntAct/BioGRID) [PMID 29568061]; NOA1 (IntAct) [PMID 28892042]; NOS1AP (IntAct/BioGRID) [PMID 25814554]; NOS2 (BioGRID) [PMID 23438482]; NOTCH2NLA (IntAct/BioGRID) [PMID 25416956]; NPM1 (IntAct) [PMID 14968112, 15047060]; NR2C2 (BioGRID) [PMID 30463901]; NR3C1 (BioGRID) [PMID 10508170, 35124280].
HSPD1 interacts with NRDC (IntAct/BioGRID) [PMID 29568061]; NRG1 (HPRD) [PMID 12234937]; NSUN3 (BioGRID) [PMID 33961781]; NSUN4 (IntAct/BioGRID) [PMID 28514442, 28892042, 29568061, 33961781]; NT5DC2 (IntAct/BioGRID) [PMID 29568061]; NT5DC3 (IntAct/BioGRID) [PMID 29568061]; NTRK1 (IntAct/BioGRID) [PMID 25921289, 31585087]; NUDCD2 (BioGRID) [PMID 32665550]; NUDT19 (IntAct/BioGRID) [PMID 28514442, 29568061, 33961781]; NUDT8 (IntAct/BioGRID) [PMID 29568061]; NUMB (IntAct/BioGRID) [PMID 30021884]; NUP43 (BioGRID) [PMID 26912792]; NXF1 (BioGRID) [PMID 22658674]; OAT (IntAct/BioGRID) [PMID 29568061]; OBSL1 (BioGRID) [PMID 24711643]; OCRL (IntAct) [PMID 25107275]; OGDH (IntAct/BioGRID) [PMID 28892042, 29568061]; OGDHL (BioGRID) [PMID 33961781]; OGT (IntAct/BioGRID) [PMID 30021884, 32994395]; OPTN (BioGRID) [PMID 30945962, 33545068]; OR14C36 (IntAct/BioGRID) [PMID 30021884]; OR6J1 (IntAct/BioGRID) [PMID 30021884]; OTUB1 (IntAct) [PMID 26752685]; OXCT1 (IntAct/BioGRID) [PMID 22863883, 29568061]; OXCT2 (IntAct/BioGRID) [PMID 28514442, 33961781].
HSPD1 interacts with OXNAD1 (IntAct/BioGRID) [PMID 26186194, 28514442, 33961781]; P2RX1 (IntAct/BioGRID) [PMID 30021884]; P4HB (BioGRID) [PMID 26344197]; PABPC1 (BioGRID) [PMID 35831314]; PACSIN2 (BioGRID) [PMID 26344197]; PACSIN3 (BioGRID) [PMID 26344197]; PAFAH1B1 (BioGRID) [PMID 37689310]; PAG1 (IntAct) [PMID 31585087]; PAGE4 (BioGRID) [PMID 32698014]; PAN2 (BioGRID) [PMID 23398456]; PARD3 (BioGRID) [PMID 18685789]; PCDH17 (IntAct/BioGRID) [PMID 30021884]; PCDH7 (BioGRID) [PMID 36762613]; PCED1A (BioGRID) [PMID 33961781]; PCGF1 (IntAct/BioGRID) [PMID 27705803]; PCK1 (BioGRID) [PMID 21726808]; PCK2 (IntAct/BioGRID) [PMID 26496610, 29568061]; PDE12 (IntAct/BioGRID) [PMID 29568061]; PDE4B (BioGRID) [PMID 34039624]; PDE6G (IntAct) [PMID 16357825]; PDGFRA (IntAct) [PMID 31585087]; PDGFRB (IntAct) [PMID 7876130, 31585087]; PDHA1 (IntAct/BioGRID) [PMID 28892042, 34079125]; PDHB (IntAct) [PMID 28892042]; PDIA3 (BioGRID) [PMID 22863883].
HSPD1 interacts with PDK1 (IntAct) [PMID 28892042]; PDK2 (IntAct) [PMID 28892042]; PDK3 (IntAct/BioGRID) [PMID 28514442, 28892042, 29568061, 32707033]; PDPR (IntAct/BioGRID) [PMID 29568061]; PFKL (BioGRID) [PMID 35831314]; PGR (IntAct) [PMID 33846359]; PHB1 (IntAct/BioGRID) [PMID 15047060, 24983503, 27025967, 31536960]; PHF5A (BioGRID/HPRD) [PMID 12234937, 35831314]; PHGDH (IntAct/BioGRID) [PMID 28877994, 35271311]; PHOSPHO1 (IntAct/BioGRID) [PMID 28330616]; PIH1D1 (BioGRID) [PMID 28515276]; PIK3R3 (BioGRID) [PMID 35271311]; PINK1 (BioGRID) [PMID 31300519]; PIP4K2C (BioGRID) [PMID 35271311]; PIPOX (HPRD) [PMID 16212417]; PKHD1 (BioGRID) [PMID 18685789]; PLCG2 (IntAct/BioGRID) [PMID 25814554, 31585087]; PLEKHA4 (BioGRID) [PMID 31091453]; PLEKHA7 (IntAct) [PMID 28877994]; PLG (BioGRID) [PMID 17206383]; PLOD1 (BioGRID) [PMID 35831314]; PLOD3 (BioGRID) [PMID 22939629]; PMPCA (IntAct/BioGRID) [PMID 29568061, 32877691]; PMPCB (IntAct/BioGRID) [PMID 29568061, 32877691]; PNPLA4 (BioGRID) [PMID 33961781].
HSPD1 interacts with PNPT1 (IntAct/BioGRID) [PMID 29568061]; POLDIP2 (IntAct/BioGRID) [PMID 29568061]; POLG (IntAct/BioGRID) [PMID 29568061]; POLR2E (HPRD) [PMID 16212417]; POLRMT (IntAct) [PMID 28892042]; PPA1 (BioGRID) [PMID 22939629, 35831314]; PPA2 (IntAct/BioGRID) [PMID 29568061]; PPIE (BioGRID) [PMID 27684187]; PPIF (IntAct/BioGRID) [PMID 29568061]; PPP1CA (IntAct) [PMID 25593058]; PPP1R3D (BioGRID) [PMID 35831314]; PPP2R1A (IntAct/HPRD) [PMID 17540176]; PPP2R1B (IntAct/HPRD) [PMID 17540176]; PPP2R2B (IntAct) [PMID 19156129]; PPP2R2C (BioGRID) [PMID 19156129]; PPT1 (BioGRID) [PMID 26217791]; PRAMEF17 (IntAct/BioGRID) [PMID 28514442, 33961781]; PRC1 (BioGRID) [PMID 31586073]; PRDM1 (IntAct/BioGRID) [PMID 26823144, 35140242]; PRDX3 (IntAct/BioGRID) [PMID 29568061, 31536960]; PREP (BioGRID) [PMID 26344197]; PREPL (IntAct/BioGRID) [PMID 29568061]; PRKACA (BioGRID/HPRD) [PMID 9724719, 35831314]; PRKCG (IntAct/BioGRID) [PMID 31980649]; PRKN (IntAct/BioGRID) [PMID 24244333, 25959826, 31416196, 32929329, 35256949, 35509820].
HSPD1 interacts with PRMT1 (BioGRID) [PMID 34728620]; PRMT3 (BioGRID) [PMID 35831314]; PRNP (BIND/BioGRID/HPRD) [PMID 8676499, 28900035]; PRPF8 (BioGRID) [PMID 28515276]; PRRC2C (BioGRID) [PMID 35831314]; PRTN3 (IntAct) [PMID 17174955]; PRUNE2 (IntAct) [PMID 32814053]; PSG9 (IntAct/BioGRID) [PMID 30021884]; PSMA3 (BioGRID) [PMID 22079093, 30009671]; PSMB10 (BioGRID) [PMID 35271311]; PSMD14 (BioGRID) [PMID 30745168, 35530310]; PSMG1 (IntAct/BioGRID) [PMID 30021884]; PTCD1 (IntAct/BioGRID) [PMID 28892042, 29568061]; PTCD3 (IntAct/BioGRID) [PMID 29568061]; PTEN (BioGRID) [PMID 26561776]; PTK6 (IntAct/BioGRID) [PMID 31980649]; PTMS (BioGRID) [PMID 22863883]; PTPN11 (BioGRID) [PMID 19299420, 35831314]; PTPN14 (BioGRID) [PMID 28675297]; PTPN18 (BioGRID) [PMID 28675297]; PTPN2 (BioGRID) [PMID 22939629]; PTPRR (IntAct/BioGRID) [PMID 31980649]; PUF60 (BioGRID) [PMID 22939629, 35831314]; PUS1 (IntAct/BioGRID) [PMID 28514442]; PUSL1 (IntAct/BioGRID) [PMID 28514442, 33961781].
HSPD1 interacts with PYCR1 (IntAct/BioGRID) [PMID 29568061]; PYCR2 (IntAct/BioGRID) [PMID 29568061]; QRSL1 (IntAct/BioGRID) [PMID 29568061]; QTRT1 (IntAct/BioGRID) [PMID 26186194, 28514442, 33961781]; RAB10 (BioGRID) [PMID 30945962]; RAB1A (BioGRID) [PMID 35831314]; RAB1B (BioGRID) [PMID 22863883]; RAB5B (BioGRID) [PMID 22939629]; RACK1 (IntAct) [PMID 15047060]; RAD18 (BioGRID) [PMID 27377895]; RAD52 (IntAct/BioGRID) [PMID 19338310]; RAF1 (IntAct/BioGRID) [PMID 15618521, 18064632]; RAN (IntAct) [PMID 15047060]; RANBP2 (IntAct/BioGRID) [PMID 30021884]; RANBP9 (BioGRID) [PMID 34383978]; RARS1 (BioGRID) [PMID 35831314]; RARS2 (BioGRID) [PMID 33961781]; RASA1 (HPRD) [PMID 1347942]; RASL10B (IntAct/BioGRID) [PMID 28514442, 33961781]; RBM17 (BioGRID/HPRD) [PMID 12234937, 35831314]; RBM39 (BioGRID) [PMID 28302793]; RBM45 (IntAct/BioGRID) [PMID 26979993]; RBM5 (IntAct/BioGRID) [PMID 30021884]; RBX1 (BioGRID) [PMID 30349055]; RC3H1 (BioGRID) [PMID 26170170].
HSPD1 interacts with RCHY1 (BioGRID) [PMID 34091597]; RECQL4 (BioGRID) [PMID 29229926]; REXO2 (BioGRID) [PMID 26344197]; RFWD3 (IntAct/BioGRID) [PMID 26496610]; RGS20 (IntAct/BioGRID) [PMID 25416956]; RHOG (BioGRID) [PMID 31871319]; RHOH (BioGRID) [PMID 31871319]; RIN3 (IntAct/BioGRID) [PMID 32552912]; RIOK1 (BioGRID) [PMID 21081503]; RIPK4 (IntAct/BioGRID) [PMID 26972000]; RNF113A (BioGRID) [PMID 35819319]; RNF123 (BioGRID) [PMID 29676528]; RNF31 (BioGRID) [PMID 27545878]; RNF4 (BioGRID) [PMID 29180619]; RPAP1 (BioGRID) [PMID 17643375]; RPL11 (IntAct) [PMID 15047060]; RPL18 (IntAct) [PMID 15047060]; RPL22 (IntAct) [PMID 15047060]; RPL7 (IntAct) [PMID 15047060]; RPL7A (IntAct) [PMID 15047060]; RPLP0 (IntAct) [PMID 15047060]; RPLP1 (IntAct) [PMID 15047060]; RPN1 (IntAct) [PMID 28877994]; RPRD1B (IntAct) [PMID 28877994]; RPS10 (IntAct) [PMID 15047060].
HSPD1 interacts with RPS12 (IntAct) [PMID 15047060]; RPS13 (IntAct) [PMID 15047060]; RPS18 (IntAct) [PMID 15047060]; RPS19 (IntAct) [PMID 15047060]; RPS24 (IntAct) [PMID 15047060]; RPS3A (IntAct) [PMID 15047060]; RPS4X (IntAct) [PMID 15047060]; RPS6KB2 (BioGRID) [PMID 25324306]; RPS7 (IntAct) [PMID 15047060]; RPS8 (IntAct) [PMID 15047060]; RPS9 (IntAct) [PMID 15047060]; RPSA (IntAct) [PMID 15047060, 28877994]; RPUSD3 (IntAct/BioGRID) [PMID 28514442, 32877691, 33961781]; RPUSD4 (BioGRID) [PMID 32877691]; RRBP1 (IntAct) [PMID 28877994]; RSC1A1 (BioGRID) [PMID 27555600]; RSPRY1 (IntAct) [PMID 28877994]; RTN4IP1 (IntAct/BioGRID) [PMID 29568061]; RUFY1 (BioGRID) [PMID 36282215]; RUNX2 (BioGRID) [PMID 33961781]; SAFB (IntAct/BioGRID) [PMID 28877994, 30021884]; SAMD3 (IntAct/BioGRID) [PMID 25416956, 31515488]; SAP30BP (BioGRID) [PMID 22939629]; SAR1B (BioGRID) [PMID 35844135]; SARNP (BioGRID) [PMID 22939629].
HSPD1 interacts with SARS2 (IntAct/BioGRID) [PMID 29568061]; SCAF8 (IntAct/BioGRID) [PMID 30021884]; SCARB2 (IntAct/BioGRID) [PMID 17174955, 22939629]; SCARNA22 (BioGRID) [PMID 22751105]; SDC4 (IntAct) [PMID 28877994]; SDHA (IntAct/BioGRID) [PMID 24983503, 29568061, 35831314]; SDHB (IntAct/BioGRID) [PMID 24983503, 29568061]; SDHC (IntAct) [PMID 24983503]; SDHD (IntAct) [PMID 24983503]; SDR39U1 (IntAct/BioGRID) [PMID 28514442, 33961781]; SEC13 (IntAct) [PMID 28877994]; SEC23A (IntAct) [PMID 28877994]; SEC23B (IntAct) [PMID 28877994]; SEC24C (IntAct) [PMID 28877994]; SEH1L (IntAct) [PMID 28877994]; SEMA7A (IntAct) [PMID 28877994]; SEPHS1 (IntAct) [PMID 28877994]; SEPTIN2 (IntAct) [PMID 28877994]; SEPTIN7 (IntAct) [PMID 28877994]; SEPTIN9 (BioGRID) [PMID 22939629]; SERPINH1 (IntAct) [PMID 28877994]; SET (IntAct/HPRD) [PMID 16212417, 28877994]; SETD1A (IntAct) [PMID 28877994]; SETD9 (BioGRID) [PMID 33961781]; SF1 (IntAct) [PMID 28877994].
HSPD1 interacts with SF3A1 (BioGRID/HPRD) [PMID 12234937, 35831314]; SF3A2 (BioGRID/HPRD) [PMID 12234937, 35831314]; SF3A3 (BioGRID) [PMID 35831314]; SF3B1 (BioGRID/HPRD) [PMID 12234937, 35831314]; SF3B2 (BioGRID) [PMID 35831314]; SF3B3 (BioGRID/HPRD) [PMID 12234937, 35831314]; SF3B4 (BioGRID/HPRD) [PMID 12234937, 35831314]; SF3B5 (BioGRID/HPRD) [PMID 12234937, 35831314]; SF3B6 (BioGRID/HPRD) [PMID 12234937, 35831314]; SFPQ (IntAct) [PMID 28877994]; SFXN1 (IntAct/BioGRID) [PMID 29568061]; SGF29 (IntAct) [PMID 28877994]; SGTA (IntAct) [PMID 28877994]; SH3GL1 (IntAct) [PMID 28877994]; SH3KBP1 (IntAct) [PMID 28877994]; SHC2 (IntAct) [PMID 31585087]; SHKBP1 (IntAct) [PMID 28877994]; SHMT2 (IntAct/BioGRID) [PMID 29568061]; SIPA1L3 (IntAct) [PMID 28877994]; SIRT1 (IntAct/BioGRID) [PMID 19343720]; SIRT2 (BioGRID) [PMID 35066290]; SIRT3 (IntAct/BioGRID) [PMID 19343720, 21840382, 28514442, 29568061, 33961781]; SIRT4 (IntAct/BioGRID) [PMID 25525879, 26186194, 28514442, 33961781]; SIX1 (BioGRID) [PMID 34079090]; SKI (BioGRID) [PMID 25670202].
HSPD1 interacts with SLBP (IntAct) [PMID 28877994]; SLC25A1 (BioGRID) [PMID 27684187]; SLC25A10 (BioGRID) [PMID 33961781]; SLC25A18 (BioGRID) [PMID 33961781]; SLC25A28 (IntAct/BioGRID) [PMID 30833792]; SLC25A33 (BioGRID) [PMID 26344197]; SLC25A39 (IntAct/BioGRID) [PMID 28514442, 33961781]; SLC25A41 (IntAct/BioGRID) [PMID 26186194, 28514442, 33961781]; SLC25A43 (IntAct/BioGRID) [PMID 28514442, 33961781]; SLC25A5 (IntAct/DIP) [PMID 17174955, 21525932, 24983503]; SLC25A6 (IntAct) [PMID 17174955]; SLFN11 (BioGRID) [PMID 33536335]; SLIRP (IntAct/BioGRID) [PMID 28892042, 29568061]; SLTM (IntAct) [PMID 31585087]; SMAD2 (IntAct) [PMID 20195357]; SMN1 (IntAct) [PMID 28877994]; SMN2 (IntAct) [PMID 28877994]; SMNDC1 (BioGRID/HPRD) [PMID 12234937, 35831314]; SMS (BioGRID) [PMID 22863883]; SMTN (IntAct) [PMID 28877994]; SMU1 (BioGRID) [PMID 37689310]; SMURF1 (BioGRID) [PMID 23184937]; SNAI1 (BioGRID) [PMID 29331416]; SNRNP70 (IntAct) [PMID 28877994]; SNRPA1 (BioGRID/HPRD) [PMID 12234937, 35831314].
HSPD1 interacts with SNRPB (BioGRID/HPRD) [PMID 12234937, 35831314]; SNRPB2 (BioGRID/HPRD) [PMID 12234937, 35831314]; SNRPD1 (BioGRID/HPRD) [PMID 12234937, 35831314]; SNRPD2 (BioGRID/HPRD) [PMID 12234937, 35831314]; SNRPD3 (BioGRID/HPRD) [PMID 12234937, 35831314]; SNRPE (BioGRID/HPRD) [PMID 12234937, 35831314]; SNRPG (HPRD) [PMID 12234937]; SNW1 (IntAct/BioGRID) [PMID 20467437, 28877994]; SNX27 (IntAct/BioGRID) [PMID 30021884]; SNX9 (IntAct) [PMID 28877994]; SOD1 (IntAct) [PMID 29128334]; SORBS1 (IntAct) [PMID 28877994]; SORBS2 (IntAct) [PMID 28877994]; SOX2 (BioGRID) [PMID 21280222, 34732716]; SPART (IntAct/BioGRID) [PMID 19765186]; SPINT1 (IntAct) [PMID 28877994]; SPMIP8 (BioGRID) [PMID 33961781]; SPOP (BioGRID) [PMID 32905556]; SPRTN (BioGRID) [PMID 33567341]; SPRYD4 (IntAct/BioGRID) [PMID 29568061]; SPTAN1 (IntAct) [PMID 28877994]; SPTBN1 (IntAct) [PMID 28877994]; SQSTM1 (IntAct) [PMID 28877994]; SRC (IntAct) [PMID 28877994]; SRRM2 (IntAct/BioGRID) [PMID 16159877, 28877994].
HSPD1 interacts with SRRT (IntAct) [PMID 28877994]; SRSF1 (BioGRID/HPRD) [PMID 12234937, 35831314]; SRSF6 (IntAct/BioGRID) [PMID 30021884]; SSBP1 (IntAct/BioGRID) [PMID 29568061, 35831314]; SSC4D (BioGRID) [PMID 33961781]; SSR1 (IntAct) [PMID 28877994]; SSRP1 (IntAct) [PMID 15047060]; STAP1 (IntAct) [PMID 31585087]; STAP2 (IntAct) [PMID 31585087]; STAU1 (BioGRID) [PMID 23125841, 30948266]; STEEP1 (BioGRID) [PMID 22939629]; STIP1 (BioGRID) [PMID 33239621, 35831314]; STK19 (BioGRID) [PMID 33961781]; STOML2 (IntAct) [PMID 28877994]; STON2 (IntAct) [PMID 28877994]; STPG3 (BioGRID) [PMID 33961781]; STRN4 (BioGRID) [PMID 22939629]; STS (IntAct) [PMID 17174955]; STUB1 (BioGRID) [PMID 17317785]; STYXL1 (BioGRID) [PMID 28675297]; SUCLA2 (IntAct/BioGRID) [PMID 29568061]; SUCLG1 (IntAct/BioGRID) [PMID 29568061]; SUMO2 (BioGRID) [PMID 32786267]; SUPT6H (BioGRID) [PMID 19299420]; SUPV3L1 (IntAct/BioGRID) [PMID 29568061].
HSPD1 interacts with SYNCRIP (BioGRID) [PMID 35831314]; TACO1 (IntAct/BioGRID) [PMID 29568061]; TAF1C (BioGRID) [PMID 33961781]; TAFAZZIN (IntAct/BioGRID) [PMID 26186194, 28514442, 33961781]; TANGO2 (BioGRID) [PMID 26344197]; TARS2 (IntAct/BioGRID) [PMID 29568061]; TASOR2 (IntAct/BioGRID) [PMID 30021884]; TBK1 (BioGRID) [PMID 37506885]; TBRG1 (IntAct/BioGRID) [PMID 30021884]; TBRG4 (BioGRID) [PMID 32877691]; TDRD7 (IntAct/BioGRID) [PMID 30021884]; TET2 (BioGRID) [PMID 29735542]; TEX101 (IntAct/BioGRID) [PMID 30097533]; TFAM (IntAct/BioGRID) [PMID 29568061]; TFAP2D (BioGRID) [PMID 33961781]; TFB1M (IntAct/BioGRID) [PMID 28514442, 28892042, 33961781]; TFCP2 (BioGRID) [PMID 31501420]; TFG (HPRD) [PMID 16212417]; TGFB1 (BioGRID) [PMID 27684187]; TGM2 (HPRD) [PMID 16212417]; THBS3 (IntAct/BioGRID) [PMID 26186194, 28514442]; THEM4 (IntAct/BioGRID) [PMID 29568061]; THG1L (IntAct/BioGRID) [PMID 29568061]; THNSL1 (IntAct/BioGRID) [PMID 29568061]; THOP1 (IntAct/BioGRID) [PMID 22863883, 30021884].
HSPD1 interacts with THSD7B (IntAct/BioGRID) [PMID 30021884]; TIMM44 (IntAct/BioGRID) [PMID 29568061]; TLE2 (BioGRID) [PMID 37689310]; TLR1 (HPRD) [PMID 16482509]; TLR2 (IntAct) [PMID 20067962]; TLR4 (IntAct) [PMID 20067962]; TMCC2 (IntAct/BioGRID) [PMID 25416956, 25910212]; TMEM11 (IntAct) [PMID 21274005]; TMEM177 (BioGRID) [PMID 33961781]; TMEM70 (IntAct/BioGRID) [PMID 28514442, 33961781]; TMLHE (IntAct/BioGRID) [PMID 29568061]; TMPO (BioGRID) [PMID 28902428]; TNK2 (IntAct/BioGRID) [PMID 31980649]; TNPO1 (IntAct) [PMID 15047060]; TNS2 (BioGRID) [PMID 28675297]; TNS3 (IntAct/BioGRID) [PMID 28675297, 31585087]; TP53 (IntAct) [PMID 22726440]; TP53BP1 (IntAct) [PMID 32814053]; TPP1 (IntAct) [PMID 17174955]; TRAP1 (BioGRID/HPRD) [PMID 12234937, 34079125, 35831314]; TRIB2 (IntAct/BioGRID) [PMID 28514442, 33961781]; TRIM21 (BioGRID) [PMID 32051585]; TRIM25 (IntAct/BioGRID) [PMID 22810585, 29117863]; TRIM31 (BioGRID) [PMID 34650049]; TRIM37 (BioGRID) [PMID 33194618].
HSPD1 interacts with TRIM43 (IntAct/BioGRID) [PMID 28514442, 33961781]; TRIM63 (BioGRID) [PMID 23695782]; TRIM67 (BioGRID) [PMID 36215168]; TRMT1 (IntAct/BioGRID) [PMID 29568061]; TRMT10C (IntAct/BioGRID) [PMID 29568061]; TRMT11 (IntAct/BioGRID) [PMID 29568061, 33961781]; TRMT1L (IntAct/BioGRID) [PMID 28514442, 33961781]; TRMT2B (IntAct/BioGRID) [PMID 28514442, 33961781]; TRMT5 (IntAct/BioGRID) [PMID 29568061]; TRMT61B (IntAct/BioGRID) [PMID 29568061]; TRMU (IntAct/BioGRID) [PMID 28514442, 33961781]; TRUB2 (IntAct/BioGRID) [PMID 28514442, 32877691, 33961781]; TSFM (IntAct/BioGRID) [PMID 29568061, 32877691]; TTC39B (IntAct/BioGRID) [PMID 26186194, 28514442, 33961781]; TTF1 (IntAct/BioGRID) [PMID 30021884]; TTLL5 (BioGRID) [PMID 33961781]; TUBA1A (IntAct) [PMID 15047060, 27291054]; TUBA1C (IntAct/BioGRID) [PMID 26496610]; TUBB (IntAct) [PMID 15047060]; TUBB3 (IntAct) [PMID 27291054]; TUBB4B (BioGRID) [PMID 26344197]; TUBG1 (IntAct/BioGRID) [PMID 23443559, 26496610]; TUBGCP3 (BioGRID) [PMID 23443559]; TUFM (IntAct/BioGRID) [PMID 24983503, 35831314]; TULP2 (BioGRID) [PMID 33961781].
HSPD1 interacts with TXK (IntAct) [PMID 31585087]; TXN (BioGRID) [PMID 35831314]; TXNRD1 (BioGRID) [PMID 35831314]; U2AF2 (BioGRID) [PMID 26641092, 35831314]; U2SURP (BioGRID/HPRD) [PMID 12234937, 35831314]; UBASH3A (BioGRID) [PMID 31659016]; UBB (IntAct) [PMID 15047060]; UBC (BioGRID) [PMID 16196087, 17550899]; UBE2M (BioGRID) [PMID 28581483]; UBL4A (BioGRID) [PMID 23246001]; UBQLN2 (BioGRID) [PMID 30442662]; UBR4 (BioGRID) [PMID 22939629]; UFL1 (BioGRID) [PMID 32807901]; UNK (BioGRID) [PMID 25737280]; UQCC1 (IntAct/BioGRID) [PMID 29568061]; UQCRC2 (BioGRID) [PMID 31536960]; USE1 (IntAct) [PMID 19369418]; USP11 (BioGRID) [PMID 33567341]; USP14 (IntAct/BioGRID) [PMID 30021884]; USP16 (IntAct/BioGRID) [PMID 30021884]; UTRN (IntAct/BioGRID) [PMID 30021884]; UXS1 (IntAct/BioGRID) [PMID 30021884]; VARS2 (IntAct/BioGRID) [PMID 29568061]; VCAM1 (IntAct/BioGRID) [PMID 19738201, 22623428]; VCP (BioGRID) [PMID 23443559].
HSPD1 interacts with VDAC1 (IntAct/BioGRID) [PMID 15047060, 17174955, 31536960]; VDAC2 (IntAct) [PMID 15047060]; VDAC3 (IntAct) [PMID 15047060]; VIM (IntAct) [PMID 15047060]; VIRMA (BioGRID) [PMID 29507755]; VPS29 (IntAct) [PMID 32814053]; VRK1 (BioGRID) [PMID 28927264]; VRK3 (BioGRID) [PMID 28927264]; VWA8 (IntAct/BioGRID) [PMID 29568061]; WASHC5 (IntAct/BioGRID) [PMID 30021884]; WDR5 (IntAct/BioGRID) [PMID 26496610, 33022573]; WDR76 (BioGRID) [PMID 31353912]; WDR86 (BioGRID) [PMID 33961781]; WNT5A (BioGRID) [PMID 33961781]; XRCC3 (IntAct/BioGRID) [PMID 26496610]; XRCC5 (HPRD) [PMID 16212417]; YAF2 (BioGRID) [PMID 27684187]; YAP1 (BioGRID) [PMID 31501420]; YARS2 (IntAct/BioGRID) [PMID 28514442, 28892042, 29568061, 33961781]; YBEY (IntAct/BioGRID) [PMID 28514442, 33961781]; YBX1 (IntAct/BioGRID) [PMID 15047060, 28892042, 35831314]; YWHAG (HPRD) [PMID 15324660]; YWHAZ (IntAct) [PMID 15161933]; ZC3H18 (BioGRID) [PMID 29298432]; ZFP36L2 (BioGRID) [PMID 29449217].
HSPD1 interacts with ZNF567 (IntAct/BioGRID) [PMID 30021884]; ZNF598 (BioGRID) [PMID 28685749]; ZNF703 (IntAct) [PMID 21328542]; ZRANB1 (BioGRID) [PMID 35944360].
HSPD1 is in a complex with AFG3L2 (CORUM) [PMID 17331979]; ATP5MG (CORUM) [PMID 17331979]; CHERP (CORUM) [PMID 12234937]; DDX46 (CORUM) [PMID 12234937]; DHX15 (CORUM) [PMID 12234937]; DNAJC8 (CORUM) [PMID 12234937]; FXN (CORUM) [PMID 17331979]; HMG20B (CORUM) [PMID 12234937]; HSPA9 (CORUM) [PMID 17331979]; LYRM4 (CORUM) [PMID 17331979]; PHF5A (CORUM) [PMID 12234937]; PUF60 (CORUM) [PMID 12234937]; RBM17 (CORUM) [PMID 12234937]; SDHA (CORUM) [PMID 17331979]; SF3A1 (CORUM) [PMID 12234937]; SF3A2 (CORUM) [PMID 12234937]; SF3A3 (CORUM) [PMID 12234937]; SF3B1 (CORUM) [PMID 12234937]; SF3B2 (CORUM) [PMID 12234937]; SF3B3 (CORUM) [PMID 12234937]; SF3B4 (CORUM) [PMID 12234937]; SF3B5 (CORUM) [PMID 12234937]; SF3B6 (CORUM) [PMID 12234937]; SMNDC1 (CORUM) [PMID 12234937]; SNRPA1 (CORUM) [PMID 12234937].
HSPD1 is in a complex with SNRPB (CORUM) [PMID 12234937]; SNRPB2 (CORUM) [PMID 12234937]; SNRPD1 (CORUM) [PMID 12234937]; SNRPD2 (CORUM) [PMID 12234937]; SNRPD3 (CORUM) [PMID 12234937]; SNRPE (CORUM) [PMID 12234937]; SNRPF (CORUM) [PMID 12234937]; SNRPG (CORUM) [PMID 12234937]; SRSF1 (CORUM) [PMID 12234937]; TRAP1 (CORUM) [PMID 12234937]; U2AF1 (CORUM) [PMID 12234937]; U2AF2 (CORUM) [PMID 12234937]; U2SURP (CORUM) [PMID 12234937].